Childhood Acute Lymphoblastic Leukemia
Homo sapiens, Harmonizome dataset DisGeNET Gene-Disease Associations

disease cluster belonging to disease group cancer (Genetic Association Database)

Link: https://www.disgenet.org/browser/0/1/0/C0023452
Set type: disease
Association: gene-disease associations curated from genetic association studies
Measurement: genetic association by data aggregation from genome-wide association and other genetic association studies

Genes (993):
A1CF, A2ML1, ABCA2, ABCA3, ABCB1, ABCB5, ABCB6, ABCC1, ABCC2, ABCC3, ABCC4, ABCC5, ABCG2, ABL1, ABO, ACACA, ACCS, ACKR3, ACSS2, ACTB, ADA, ADA2, ADAMTS13, ADAMTSL4, ADAMTSL5,
ADIPOQ, ADM, ADRA1A, ADRA2B, ADRB2, AEBP1, AFF1, AFF3, AFF4, AFM, AGER, AHR, AICDA, AIF1L, AKR1B1, AKR1C3, AKT1, ALB, ALPI, ALPP, ANPEP, ANXA2, ANXA5, APAF1, APC,
APEX1, APRT, ARHGAP24, ARHGEF1, ARID5B, ARNT, ARPP21, ARR3, ASIP, ASNS, ASPA, ASPG, ASPM, ASRGL1, ASS1, ATF5, ATF7IP, ATG5, ATIC, ATM, ATN1, ATRAID, ATRX, AURKA, AURKB,
AUTS2, AVEN, B2M, B3GAT1, BAALC, BACH2, BAG4, BAHD1, BAX, BCL10, BCL11B, BCL2, BCL2L1, BCL2L11, BCL2L12, BCL2L13, BCL3, BCL6, BCL9, BCR, BECN1, BEST1, BHMT, BIRC2, BIRC5,
BIRC6, BIRC7, BLK, BLNK, BLVRB, BMF, BMI1, BMP4, BNC1, BRAF, BRCA1, BRD2, BRS3, BTG1, BTK, BTLA, C3, CA5A, CALCA, CALCR, CALM1, CALM2, CALM3, CALR, CAMP,
CAPG, CARD8, CASD1, CASP10, CASP3, CASP8, CASP8AP2, CASP9, CASR, CAT, CAV1, CAV2, CAV3, CBFB, CBL, CBS, CCK, CCL18, CCL2, CCL22, CCL3, CCL4, CCN1, CCNA1, CCND1,
CCND2, CCR7, CD14, CD160, CD19, CD200, CD22, CD27, CD274, CD33, CD34, CD37, CD38, CD40, CD40LG, CD44, CD46, CD47, CD48, CD52, CD55, CD58, CD59, CD6, CD69,
CD7, CD72, CD79A, CD80, CD82, CD83, CD86, CD99, CDC34, CDH11, CDK1, CDK2, CDK4, CDK5R1, CDK6, CDK9, CDKN1A, CDKN1B, CDKN1C, CDKN2A, CDKN2B, CDKN2C, CDKN2D, CDX2, CEACAM1,
CEACAM6, CEACAM8, CEBPA, CEBPE, CEL, CEP72, CERS6, CES1, CFL1, CHI3L1, CHRM3, CHRNA4, CIB1, CILK1, CISH, CKS1B, CKS2, CLCF1, CLEC4D, CLIC5, CNDP2, CNTFR, CNTNAP1, COBL, COIL,
COL11A2, COMMD3-BMI1, CORO1A, COX8A, CR1, CREBBP, CREBRF, CRHR1, CRLF2, CRYZ, CSF1R, CSF2, CSF3, CSN2, CTCF, CTCFL, CTLA4, CTNNB1, CTSG, CXADR, CXCL12, CXCL8, CXCR3, CXCR4, CXCR6,
CYFIP1, CYP1A1, CYP1A2, CYP1B1, CYP2B6, CYP2C8, CYP2D6, CYP2E1, CYP3A4, CYP3A5, CYP4F3, DACT1, DAPK1, DCK, DCTN6, DDC, DDR1, DDX51, DEK, DGUOK, DHFR, DIABLO, DLEU7, DLL1, DLX3,
DMD, DNMT1, DNMT3A, DPP4, DPYD, DSG2, DSG3, DUOX2, DUSP7, DUX4, E2F1, E2F4, EBF1, EBI3, EDNRA, EEF1E1, EFNB1, EFS, EGR1, EIF2AK2, EIF2AK4, EIF4E, ELK1, ELK3, EMCN,
ENDOU, ENO2, EP300, EPHA1, EPHA3, EPHB4, EPHX1, EPOR, ERBB2, ERCC1, ERG, ERVW-1, ESR1, ETV6, EVPL, EXOSC6, EXT1, EZH2, F2, F2R, F3, F8, FABP3, FADD, FADS1,
FANCB, FANCL, FAS, FASLG, FAT1, FBLIM1, FBLN2, FBXL2, FBXL5, FBXW7, FCGRT, FDXR, FEN1, FER, FGF2, FH, FHIT, FKBP5, FLT1, FLT3, FLT3LG, FLT4, FMN2, FN1, FOLH1,
FOS, FOSB, FOXE3, FOXO1, FOXO3, FOXP1, FPGS, FUS, FUT4, G6PD, GAB2, GAD1, GART, GAS6, GATA1, GATA2, GATA3, GATA4, GCFC2, GCNT2, GDE1, GDNF, GEM, GFI1, GGH,
GGT1, GGTLC3, GH1, GJB2, GLI2, GLS2, GNB1, GOPC, GORASP1, GOT1, GPER1, GPR132, GPR19, GPR42, GPT, GRIA1, GSK3B, GSTK1, GSTM1, GSTP1, GSTT1, GZMA, H2AZ1, H2BC12, H2BC12L,
H2BW2, H4C1, H4C11, H4C12, H4C13, H4C14, H4C15, H4C16, H4C2, H4C3, H4C4, H4C5, H4C6, H4C8, H4C9, HAL, HAP1, HAVCR2, HCK, HCST, HDAC1, HDAC2, HDAC4, HDAC8, HDAC9,
HERPUD1, HFE, HIF1A, HK1, HLA-A, HLA-B, HLA-C, HLA-DPB1, HLA-DQB1, HLA-DRA, HLA-DRB1, HLA-DRB4, HLF, HMOX1, HNF4A, HOXA5, HOXA9, HOXB7, HOXD13, HOXD4, HP, HPGDS, HPR, HPRT1, HPSE,
HRAS, HSD11B2, HSP90AA1, HSPA1A, HSPA1B, HSPA1L, HSPA4, IAPP, ICAM1, IDH1, IDH2, IFI27, IFNA1, IFNA13, IFNB1, IFNG, IGF1, IGF1R, IGF2, IGF2BP1, IGF2BP2, IGF2BP3, IGF2R, IGFBP2, IGFBP3,
IGFBP4, IGFBP7, IGH, IGK, IGL, IKZF1, IKZF2, IKZF3, IKZF5, IL10, IL12A, IL12B, IL15, IL17D, IL18, IL18R1, IL2, IL24, IL27, IL2RA, IL3, IL33R, IL3RA, IL4, IL6,
IL6ST, IL7, IL7R, IMPACT, IRF1, IRF4, IRS1, ISG20, ITGA4, ITGAX, ITGB2, ITPA, JAK1, JAK2, JAK3, JUN, JUNB, JUND, KCNH2, KDM3B, KDM5A, KDR, KEAP1, KIDINS220, KIR2DL1,
KIR2DS1, KIR3DL1, KIR3DL2, KIR3DS1, KIT, KITLG, KLF4, KLHL1, KMT2A, KMT5A, KNL1, KRAS, KRT20, KRT7, LAIR1, LAMC2, LAMTOR1, LAT2, LBH, LBR, LEF1, LEP, LEPR, LETMD1, LHX4,
LIG3, LILRB2, LIPA, LMNA, LMO1, LMO2, LOC102724334, LOC102724560, LPA, LPAR2, LRP1, LRPPRC, LSS, LTB, MAFK, MAGT1, MAN2A1, MAP2K1, MAP2K2, MAP2K7, MAP3K10, MAP3K12, MAP3K20, MAP4, MAPK3,
MAPK8, MAPT, MARCKS, MARCKSL1, MBD2, MBD5, MBL2, MCL1, MCM2, MDM2, MDM4, MEF2D, MEIS1, MERTK, METTL14, METTL3, MFAP1, MGA, MLH1, MLLT1, MLLT10, MLLT3, MME, MMP1, MMP14,
MMP2, MMP7, MMP8, MMP9, MOCOS, MOK, MPEG1, MPO, MPRIP, MPST, MRE11, MRPL28, MRPL47, MS4A1, MSC, MSH2, MSH3, MSH6, MSI2, MSLN, MSR1, MSTO1, MSX1, MT-ATP6, MT-ATP8,
MT-CO3, MTAP, MTHFD1, MTHFR, MTOR, MTR, MTRR, MTTP, MTX1, MUTYH, MVP, MYC, MYDGF, MYH11, NAAA, NAMPT, NAT1, NAT2, NBN, NCAM1, NEDD8, NELL1, NET1, NEU3, NFATC2,
NFKB1, NFKB2, NLRP2, NLRP3, NME1, NNMT, NOL4L, NOS3, NOTCH1, NOTCH3, NQO1, NR0B2, NR1H2, NR1I2, NR1I3, NR2E1, NR3C1, NRAS, NRP1, NSD2, NT5C2, NT5E, NTRK1, NUDC, NUDT15,
NUP214, NXT1, OGG1, OPN1LW, OPN1SW, OPRK1, OPRM1, OTC, P2RY14, P2RY8, PACSIN2, PAEP, PAG1, PAM, PARN, PARP1, PARP9, PAX5, PBX1, PBX4, PCBP4, PCDH10, PCDH17, PCSK9, PDAP1,
PDGFRB, PECAM1, PFDN6, PFKFB2, PGF, PHC1, PHF2, PIAS2, PICALM, PIK3CA, PIK3CB, PIK3CD, PIK3CG, PIM1, PIM2, PIP4K2A, PKD2L1, PLA2G15, PLAT, PLAU, PLEKHG2, PLG, PLK1, PLK4, PMEL,
PML, PNP, POLD1, POTEF, POU5F1, PPIG, PPP1R13B, PPP1R13L, PPP2R3A, PRAME, PRDM14, PRDM2, PRDM9, PRF1, PRKAA1, PRKAA2, PRKAB1, PRKAR1A, PRM3, PRMT1, PRMT5, PROM1, PRPF31, PRPS1, PSMB6,
PSMD9, PSME1, PTEN, PTGES3, PTGS2, PTH, PTK7, PTP4A3, PTPN11, PTPN6, PTPRA, PTPRC, PTPRG, PTX3, RAD50, RAD51, RAG1, RALGAPB, RARA, RARG, RASSF10, RASSF2, RASSF6, RB1, RBM19,
RBM45, REL, RELA, REN, RFC1, RIN2, RIPK3, RMDN1, RMDN2, RMDN3, RNF213, ROPN1L, ROR1, RPSA, RRAS, RTEL1, RUNX1, RUNX1T1, RUNX2, S100A10, S100A4, S100A6, S100A8, S100A9, SCLY,
SCT, SELE, SEPTIN11, SEPTIN4, SEPTIN5, SERPINC1, SERPINE1, SET, SETDB2, SFTPD, SH2B3, SH3GL3, SHMT1, SIAE, SIRT1, SLA, SLC11A2, SLC19A1, SLC1A3, SLC26A3, SLC27A5, SLC28A3, SLC29A1, SLC52A2, SLC6A8,
SLCO1A2, SLCO1B1, SLCO6A1, SLX4IP, SMAD7, SMARCA1, SMARCB1, SMCP, SMR3B, SMYD2, SNAP25, SNAP91, SNX2, SNX3, SOAT1, SOCS3, SOD2, SORL1, SOS1, SPAG9, SPG7, SPHK2, SPMAP2, SPP1, SPRY1,
SQSTM1, SRD5A2, SRI, SRSF1, SSTR4, STAT1, STAT3, STAT5A, STAT5B, STAT6, STIL, SUB1, SYBU, SYCE1L, SYK, SYNE1, SYNE2, SYT1, TAC1, TACR1, TADA1, TAL1, TAL2, TARP, TAT,
TBC1D9, TBL1XR1, TCF3, TCF7L1, TCFL5, TCIM, TCL1A, TCL1B, TCOF1, TEAD1, TEK, TERF1, TERT, TET2, TFPI2, TFPT, TFR2, TFRC, TG, TGFB1, TGFBR1, TGFBR2, THRB, TICAM2, TIMM8A,
TIMP1, TIMP2, TLE1, TLR4, TLR6, TLR9, TLX1, TLX3, TMED10, TMED7, TMED7-TICAM2, TMEM132D, TMPRSS11D, TMPRSS6, TNF, TNFRSF13C, TNFRSF4, TNFRSF8, TNFRSF9, TNFSF10, TNFSF13, TNFSF13B, TNFSF4, TOP2A, TOPORS,
TP53, TP53BP1, TP73, TPM3, TPMT, TPPP2, TPT1, TRB, TRD, TRG, TRIM13, TRIM24, TSGA10, TSLP, TSPAN16, TTC4, TXN, TYK2, TYMS, TYRO3, UBASH3B, UBE2I, UBE2Q2, UGT1A1, UGT1A6,
UHMK1, UHRF1, UMOD, UNG, USP33, USP7, VDAC1, VDR, VEGFA, VPREB1, VWF, WBP1L, WDHD1, WEE1, WLS, WNK1, WNT16, WNT7A, WT1, WWC1, WWOX, WWP1, XCL1, XIAP, XPO1,
XRCC1, XRCC3, XRCC4, XRCC5, YBX1, YY1, ZAP70, ZBTB17, ZBTB7A, ZC4H2, ZCCHC7, ZMYND11, ZNF197, ZNF382, ZNF384, ZNF521, ZNF695, ZNRD2
